# GDP binding

Organism: Bos taurus
Source: Gene Ontology annotations
Aspect: molecular function
Evidence codes: IBA biological aspect of ancestor; IDA direct assay; IEA electronic annotation; IMP mutant phenotype; ISS sequence or structural similarity

Binding to GDP, guanosine 5'-diphosphate.

Genes annotated directly (4):
- GNAT1 (G protein subunit alpha transducin 1): enables, IMP PMID:11024022; IDA PMID:2538446
- RAB5C (RAB5C, member RAS oncogene family): enables, IEA; ISS
- RAB8B (RAB8B, member RAS oncogene family): enables, IEA; ISS
- RASEF (RAS and EF-hand domain containing): enables, IBA

Genes annotated directly: enables, IEA (20):
- HRAS (HRas proto-oncogene, GTPase)
- RAB31 (RAB31, member RAS oncogene family)
- RAB22A (RAB22A, member RAS oncogene family)
- NME1 (non-metastatic cells 1, protein (NM23A) expressed in)
- LOC507930 (ras-related GTP-binding protein C-like)
- GEM (GTP binding protein overexpressed in skeletal muscle)
- ARL2 (ADP ribosylation factor like GTPase 2)
- NME2 (NME/NM23 nucleoside diphosphate kinase 2)
- RRAGC (Ras related GTP binding C)
- RAP2A (RAP2A, member of RAS oncogene family)
- RAB2A (RAB2A, member RAS oncogene family)
- UCP2 (uncoupling protein 2)
- ARL8B (ADP ribosylation factor like GTPase 8B)
- RRAGD (Ras related GTP binding D)
- RAP2C (RAP2C, member of RAS oncogene family)
- RHOB (ras homolog family member B)
- DYNC1LI1 (dynein cytoplasmic 1 light intermediate chain 1)
- RAB5B (RAB5B, member RAS oncogene family)
- TRIM23 (tripartite motif containing 23)
- ARF6 (ADP ribosylation factor 6)

Genes annotated directly: enables, ISS (9):
RAB27B, GNAI1, RAB18, RHOT1, RHOT2, RAB8A, RAB4A, SEPTIN12, RAB5A

Genes annotated directly: enables, ISS; IEA (6):
ARL3, RAB21, RAB28, RAP1B, RAB11B, SRP54

Identifier: GO:0019003
Parent terms: is a guanyl ribonucleotide binding; is a anion binding
